met
Homo sapiens, Harmonizome dataset GeneRIF Biological Term Annotations

MET proto-oncogene, receptor tyrosine kinase. The proto-oncogene MET product is the hepatocyte growth factor receptor and encodes tyrosine-kinase activity. The primary single chain precursor protein is post-translationally cleaved to produce the alpha and beta subunits, which are disulfide linked to form the mature receptor. Various mutations in the MET gene are associated with papillary renal carcinoma. Two transcript variants encoding different isoforms have been found for this gene. [provided by RefSeq, Jul 2008] (NCBI Entrez Gene Database, 4233)

Set type: biological term
Association: gene-biological term associations from literature-supported statements describing functions of genes
Measurement: association by literature curation

Genes (169):
ABL1, ACAN, ACE, ADRB1, AGTR2, ALB, ALCAM, ALDH2, ALK, APOA1, APOE, ATM, ATP1A3, AXL, BDNF, BLTP2, BRAF, C1GALT1, CAV1, CBLC, CCND1, CD44, CD82, COMT, CTNNB1,
CXCL8, CYP2C19, DCN, DPP4, DPYD, DRD2, DRD4, EGFR, EPHB3, EPS15, ERBB2, ERBB3, ERBB4, ERP29, ETS2, EZR, F2RL1, F3, FAS, FASLG, FCGRT, FGFR2, FGG, FOXP2, FRZB,
GAB1, GAD2, GJA1, GJB2, GM2A, GNRH1, GPC3, GRB2, HBB, HGF, HIF1A, HLA-B, HMGB1, HNF4A, HSPB1, HTR2A, IGF1, IGF1R, IGFBP3, IL6, INSR, IQSEC1, IRF8, ITGA6, ITGB4,
KHDRBS1, KRAS, LCAT, LECT2, LIN28A, LLGL2, LRIG1, LRRK2, MACC1, MAPK1, MAPK7, MDM2, MECP2, MET, MIR1-1, MIR130A, MIR133B, MIR141, MIR150, MIR199A1, MIR200C, MIR221, MIR222, MIR27A, MIR34A,
MIR34B, MIR34C, MIR410, MIR429, MMP1, MPZ, MST1R, MTHFR, MUC1, MUC20, MYC, MYO5B, NEWENTRY, NGB, NKX2-1, NUDT1, PAX3, PAX6, PAX8, PDGFRA, PDGFRB, PFKM, PIK3CA, PLA2G7, PLXNB1,
PRNP, PTEN, PTGS2, PTH, PTH1R, PTH2R, PTK6, PTPN1, PTPN2, PTPRZ1, PXN, RAC1, RET, RHD, ROR1, RPA1, SDC1, SEMA4D, SERPING1, SLC6A3, SLC6A4, SNAI1, SOX10, SOX2, SPARCL1,
SPINT2, SPRY2, SRC, SUMO4, THBS1, TIMP3, TLR4, TNFRSF12A, TNS4, TOP1, TP53, TTR, TYR, USP8, VEGFA, XRCC1, XRCC3, YBX1, ZEB1
